Organism: Homo sapiens
Source: Harmonizome dataset GO Biological Process Annotations
Set type: biological process
Association: gene-biological process associations from curated gene annotations
Measurement: association by literature curation

Genes (456):
OR2D2, OR52I1, OR14J1, OR10H3, OR4X2, CALCA, OR4S1, OR10G3, OR5B21, OR5F1, OR2J3, OR5H14, OR7C2, OR4D2, OR2M2, OR2T27, OR5L2, OR4F4, KIT, OR52B4, MKKS, OR7D4, OR51I2, TAS2R8, OR56A5,
OR51L1, CST1, CACNA1F, OR4D5, OR6T1, OR1J4, ADORA1, OR4D11, OR52K1, TAS2R38, STRC, OR5H15, OR6K3, OR5AR1, OR52H1, OR6C75, OR4D9, OR4X1, OR4L1, OR6X1, OR5V1, OR5AU1, OR4F5, OR52N5, RTP4,
PPEF2, TAS2R1, OR52E6, OR4A5, OR51Q1, OR10K1, OR6C2, OR10A3, OR52R1, GRM6, CNGB1, TAS2R31, OR1L3, OR51B4, OR6B2, NR2F6, OR5C1, OR5A1, OR2A14, TULP1, OR52L1, OR4A15, OR1E2, OR10Q1, OR2H1,
OR10H1, OR52I2, OR7A10, OR8H3, OR8K1, CST2, OR2M7, ITGA2, OR4K1, OR4C12, PKD2L1, OR5A2, LPO, OR4C16, OR2T10, TAS2R14, FYN, OR14C36, OR13C9, OR52K2, OR51A7, OR52N4, OR52E4, OR13C3, OR2B3,
ARRB2, OR12D2, TAS2R9, OR2B6, OR8D2, OR4P4, OR9A2, OR14I1, OR2G3, OR1G1, OR8B4, OR4K14, OR2T34, TAS1R3, OR14A16, OR13C2, OR51B6, OR5AN1, OR13D1, ATP2B2, OR10A6, OR4F6, OR11H2, OR5D14, OR2M5,
OR4K5, TAS2R39, OR4C3, OR5L1, OR4B1, FFAR4, OR11G2, OR2W3, OR13A1, OR5B2, OR5J2, CACNB4, OR4C46, OR7A17, OR10J3, OR10AD1, OR56B4, OR9G1, BEST1, RTP3, OR7C1, OR8H1, OR4D1, OR6C4, OR2B11,
OR6A2, OR10R2, OR8H2, OR5AP2, OR4K2, CHRNA9, OR13G1, OR10G9, LHFPL5, OR10T2, OR1L6, OR51G1, TAS2R40, PIP, TAS2R46, TAS2R10, OR2AG2, OR11H4, OR2L2, OR7A5, TAS2R43, OR9G4, OR11L1, SOX2, OR2T2,
TAS1R1, OR11A1, OR51G2, PPEF1, TNF, OR4N2, OR2A5, OR10X1, CA6, OR2T1, OR8S1, OR8G5, OR6M1, OR6F1, OR13C5, TAS2R60, OR13C8, OR2T4, OR2V2, TAS1R2, EYS, OR2AT4, OR4F15, OR2J2, HPN,
OR56B1, OR5D18, RGS9BP, OR1Q1, OR10A2, OR10C1, OR4C15, OR9I1, MMP24, OR1A1, OR5K1, OR5H1, OR3A2, OR6P1, OR2G2, NTRK1, OR10AG1, SLC12A2, KCNK4, OR5K2, OR5D13, TAS2R16, OR4A16, OR10G4, PKD1L3,
CACNA2D4, OR5M10, OR2T29, RBP4, OR6C65, OR5M11, OR52B6, TAS2R41, OR51T1, OR1L1, OR6C6, OR1I1, OR4Q3, OR6C3, OR2A2, OR6B3, OR13H1, OR10K2, OR5H2, OR5M3, OR2L13, SERPINE2, OR5M8, OR5AS1, OR6S1,
OR13F1, OR6Q1, OR52A5, OR9Q1, OR4D6, COL11A1, OR8G1, CHRNA10, OR1E1, GNAT2, OR8D4, OR1D5, OR52A1, OR5I1, OR5B12, OR7G2, OR8U1, OR8B12, OR10A4, OR8J1, TMC1, OR2AG1, OR52N2, OR4F21, OR10W1,
OR1J1, OR56A4, OR5T2, OR2AK2, OR5K4, TAS2R3, ASIC2, OR52J3, OR2F1, OR8K3, CST4, TAAR5, OR8U9, OR11H12, OR1L4, OR2T33, OR10A7, OR5P2, OR10G8, OR4C11, OR6K6, OR4M2, OR51S1, OR9A4, GNAT3,
OR6N2, OR10J5, OR51D1, OR2W5, GNAT1, OR11H6, OR7D2, OR7E24, OR1L8, OR8D1, OR2T8, GJA10, OR2T6, OR10A5, TAS2R30, OR5D16, OR2B2, OR2G6, OR51F2, OR7G3, OR2T3, OR2S2, OR2AP1, OR6K2, ATP8A2,
OR2T11, TRPA1, OR2W1, OR51M1, OR1N2, OR6V1, OR1C1, OR51B2, KCNA1, OR2V1, OR8B3, OR6C76, OR5K3, ADGRV1, OR52D1, OR2C3, OR5AC2, TMC2, OR5B3, OR1J2, OR4F17, OR51E1, OR10S1, OR2K2, OR9K2,
HTR2A, OR56A3, EPHB1, OR2Z1, OR1B1, OR1M1, OR8B8, TAS2R5, OR6C1, TAS2R4, TAS2R7, OR10P1, OR2L8, LXN, OR2C1, OR10H5, OR4D10, OR52N1, OR7G1, OR1S2, OR1K1, OR10V1, OR4K15, OR8I2, OR1A2,
OR2T5, GRIN2B, OR2Y1, OR10J1, OR6C74, OR3A1, RPE65, OR10H4, OR6N1, OR5M9, OR2M4, OR2M3, OR6B1, TAS2R13, OR51B5, OR51V1, OR6Y1, OR51A4, OR2A25, TAS2R50, OR1D2, OR52E2, OR5T3, OR4M1, OR8K5,
OR2L3, OR4K17, OR1F1, OR2A12, OR5W2, OR5B17, OR4C13, OR4K13, OR5AK2, OR52M1, OR2T12, OR4N5, SDR16C5, OR56A1, OR12D3, OR10G7, OR2F2, OR5T1, OR5M1, OR13C4, OR2D3, OR8B2, AZGP1, OR5H6, OR10Z1,
OR2AE1, PIEZO2, OR52B2, OR2A4, OR2H2, OR5P3, OR52W1, OR8U3, OR2L5, OR11H1, OR8J3, OR6C68, PIGR, OR4C6, TAS2R19, OR9Q2, OR52E8, OR1N1, ASIC3, OR6C70, OR4S2, OR13J1, OR4A47, OR8A1, OR10H2,
OR2T35, OR3A3, OR1S1, OR51E2, OR51I1, OR51A2

Set: detection of stimulus involved in sensory perception
The series of events involved in sensory perception in which a sensory stimulus is received and converted into a molecular signal. (Gene Ontology, GO_0050906)
Link: http://amigo.geneontology.org/amigo/term/GO:0050906
